Organism: Homo sapiens
Source: Harmonizome dataset Pathway Commons Protein-Protein Interactions
Set type: interacting protein
Association: protein-protein associations from low-throughput or high-throughput protein-protein interaction data
Measurement: association by data aggregation

Genes (302):
ABCE1, ABRAXAS2, ACLY, ACSL5, ACTA1, ACTG1, ACTR1B, ADRM1, AFG3L2, AIFM1, ALDH8A1, AMER1, ANAPC1, ANAPC10, ANAPC11, ANAPC2, ANAPC4, ANAPC5, ANAPC7, AP1G2, AP2M1, AP3B1, APC, APP, ATAD3A,
ATAD3B, ATP2A2, ATP5F1A, ATP5PO, AXIN1, BABAM1, BAG3, BLM, BTRC, BUB1B, BUB3, CALML5, CAMK2G, CCNA1, CCNA2, CCNE1, CCNE2, CCT3, CCT5, CDC16, CDC20, CDC23, CDC26, CDC27, CDK1,
CDK2, CKAP5, CKS1B, CNP, COPE, COPG2, COPS2, COPS3, COPS4, COPS5, COPS6, COPS7A, COPS8, COQ8A, COX6C, CSNK1A1, CSNK2A2, CUL1, CUL3, CUL5, CYFIP1, CYFIP2, DDB1, DDX3X, DDX5,
DHX16, DIAPH1, DIS3, DNAJA1, DPM3, EEF1G, EEF2, EFTUD2, EIF3L, ELAVL1, ELOB, ELOC, FARSA, FN1, FZR1, GLI3, GMPS, GSK3B, GTF2I, H2AC19, H2BC3, HACD3, HECW1, HELLS, HERC2,
HK1, HNRNPD, HNRNPH3, HNRNPR, HSPB1, HUWE1, IGHA1, IGKC, IPO5, IQGAP3, ITCH, KDM1A, KHDRBS1, KHSRP, KIF2A, KLHL12, KPNB1, LAS1L, LBR, LDHA, LDHAL6A, LDHB, LRRC47, LRRK2, MACF1,
MAD2L1, MAGED2, MAX, MCM3, MMS19, MOGS, MPDZ, MRPS22, MSH2, MSH5, MTHFD2, MYC, MYL1, MYL6, MYO1B, MYO1C, MYO1D, NAT1, NCLN, NDUFB4, NEURL4, NFKB1, NOMO2, NRDC, NT5C2,
NTPCR, NUCLEOLIN, NUMB, NUP107, NUP133, NUP160, OAZ1, OAZ2, OAZ3, OBSL1, PAAF1, PALS1, PARD3, PCNA, PFKP, PGM3, PHB1, PKM, PLK1, PMS2, PNP, POLD1, PPME1, PPP2CA, PPP2CB,
PPP2R1A, PPP2R1B, PPP2R5A, PPP2R5B, PPP2R5C, PPP2R5D, PPP2R5E, PRICKLE1, PRKN, PRPF6, PSMA1, PSMA2, PSMA4, PSMA6, PSMA7, PSMB1, PSMB2, PSMB4, PSMB5, PSMC1, PSMC2, PSMC3, PSMC4, PSMC5, PSMC6,
PSMD1, PSMD10, PSMD11, PSMD12, PSMD13, PSMD14, PSMD2, PSMD3, PSMD4, PSMD6, PSMD7, PSMD8, PTCD3, PTGS2, PYCR1, PYGB, RACK1, RAD23A, RANBP9, RBM39, RBX1, REL, RELA, RNF11, RNF146,
RNF20, RO60, RPL10A, RPL11, RPL12, RPL13, RPL14, RPL19, RPL23, RPL23A, RPL24, RPL3, RPLP0, RPS11, RPS14, RPS15A, RPS16, RPS19, RPS2, RPS20, RPS23, RPS27, RPS27A, RPS3, RPS3A,
RPS4Y1, RPS5, RPS7, RPS8, SAMHD1, SARS2, SENP3, SF3B2, SF3B3, SFXN1, SKP1, SKP2, SLC25A1, SLC25A11, SLC25A22, SLC25A4, SLC25A5, SLC25A6, SLFN5, SMAP1, SMARCAL1, SMURF2, SPTLC1, SSR4, SUFU,
TAF1, THOC1, TNKS, TNKS2, TOP3A, TOR1AIP1, TP53, TRAP1, TUBA1A, TUBG1, TUFM, TWNK, UBA52, UBB, UBC, UBE2C, UBE2D1, UBE2E1, UBE3C, USP9Y, VPS4A, WASF1, WASF2, WDR5, YME1L1,
YTHDC2, YWHAE

Gene set: PSMD5
proteasome (prosome, macropain) 26S subunit, non-ATPase, 5. The 26S proteasome is a multicatalytic proteinase complex with a highly ordered structure composed of 2 complexes, a 20S core and a 19S regulator. The 20S core is composed of 4 rings of 28 non-identical subunits; 2 rings are composed of 7 alpha subunits and 2 rings are composed of 7 beta subunits. The 19S regulator is composed of a base, which contains 6 ATPase subunits and 2 non-ATPase subunits, and a lid, which contains up to 10 non-ATPase subunits. Proteasomes are distributed throughout eukaryotic cells at a high concentration and cleave peptides in an ATP/ubiquitin-dependent process in a non-lysosomal pathway. This gene encodes a non-ATPase subunit of the 19S regulator base that functions as a chaperone protein during 26S proteasome assembly. [provided by RefSeq, Jul 2012] (NCBI Entrez Gene Database, 5711)
Link: http://www.ncbi.nlm.nih.gov/gene/5711
